Organism: Homo sapiens
Source: miEAA, NPInter precursor

microRNAs (1):
- hsa-mir-24-1

microRNA set: NONHSAG039902
